ZBTB48 (zinc finger and BTB domain containing 48)
Homo sapiens, ChEA3 tissue library, pancreas

Content: genes co-expressed with the factor in samples of this tissue

Co-expressed genes (300):
INTS11 SH2B1 WASH2P CROCC MIB2 ATG16L2 TEPSIN SPPL2B TUBGCP6 MAPK8IP3 AGAP5 WASH6P CDK10 TSC2 ACAP3 HDAC10 RHOT2 PHYKPL ULK3 TMEM259 APBB3 CICP14 SIN3B C1orf159 AGAP6
ZNF276 FHIP2B ENGASE AP1G2 GGA1 DENND6B MZF1 PLA2G6 ZNF692 CENPT CAPN10 PILRB ARFGAP1 ANKS3 TNFRSF14 FAAH MIGA2 MAN2C1 TAFAZZIN ABCC10 UBALD1 E4F1 AGAP4 FAM193B CCDC57
SH3GLB2 PACS2 CROCCP3 ECHDC2 RAB40C TYK2 PNPLA7 BRF1 LIME1 ATG4B FCHSD1 ZMIZ2 MTMR9LP D2HGDH TTLL3 PIDD1 EME2 TNFRSF25 MRI1 SCNN1D MAU2 CNKSR1 FASTK NPEPL1 LCAT
RECQL5 DOCK6 CEP164 LZTR1 NEIL1 FAAP100 SNRNP70 DGKQ PHKG2 PCED1A MAST2 ATAD3B CPT1B KIFC2 EML3 TMEM198B CHKB KAT2A TMEM175 SGSM2 SLC8B1 KMT5C CDK5RAP3 KMT2B HEXD
MROH1 NSUN5P1 RABL2A SPSB3 RP4-800G7.2 TRPV1 MIIP AGER SLC26A6 NPIPB3 CIAO3 SPRN TAF1C JMJD7-PLA2G4B THBS3 KLHL17 AHSA2P DDX51 STK25 DNAH1 CCNL2 LRSAM1 ZNF335 HGS POLL
DCAF15 TCIRG1 IDUA ZFTRAF1 STK11IP SGSM3 FHOD1 ARRDC1 LY6G5B LLGL2 RNF207 MUTYH RTEL1-TNFRSF6B SELENOO RABEP2 CLASRP FCSK FAM156B WASH7P POLM TBC1D17 ACCS CLK2 PICK1 AC093838.4
CXXC1 NEK8 GLI4 CDK3 RP11-274B21.3 AFG3L1P FBXL8 UBA7 SAP25 ACBD4 VPS9D1 ANKRD13D DHX34 DENND4B UCKL1 PLXNA3 CYBC1 TP53I13 LMBR1L CPSF1 CCDC142 MYO15B SIRT7 WASHC1 NEURL4
ZACN PLXNB1 TRMT1 APBA3 LENG8 WASH3P CLUHP3 AGAP9 SLC25A29 PLA2G4B STK36 PPIL2 CC2D1A WDR90 ZNF513 EGFL8 GSDMD SH3GL1P3 ZNF444 NRBP2 TRABD DUS1L ANAPC2 ARHGEF1 PGGHG
PROSER3 YJU2B DNASE1 ARHGEF16 RP11-514P8.6 ANKMY1 TMEM234 TECPR1 LZTS2 RP11-793H13.10 ABHD17A EXD3 ZDHHC8 SLC27A1 GTF2IP20 NPIPB5 PNKP RHPN1 AC145212.2 ADAMTS13 RFNG PPP1R16A SYTL1 SLC12A9 MTA1
TOP3B PKD1P6 RGS12 RP11-392E22.9 RP11-252A24.2 WDR13 MMP25 MLLT6 RGL2 DMPK AGAP3 LPIN3 CCDC24 SZT2 HSF4 CLCN7 INTS3 ELMO3 PABPC1L XRCC3 FBF1 HDAC6 PFKL IL17RC RP11-680G24.4
PPP1R12C LRRC14 LRRC56 ZSWIM8 RHBDF2 MYL5 MICALL2 ZBTB17 IRF3 PLEKHM1P1 PIGQ LMF1 ZGPAT CACTIN WBP1 PLEKHN1 PNPLA2 IFT172 SLC49A3 GSDMB NPIPA1 TRMT2A SLC75A1 NAT9 INO80E
TRPM4 NCKAP5L SPDYE3 ZNF500 ANKRD11 IL11RA CYP2D6 RASSF7 HDAC7 GDPD3 PCSK7 MC1R STK11 RP11-231C14.4 MKNK1 BRAT1 MAP2K7 TMEM63A OSBPL7 MST1P2 CABIN1 ZNF205 OGFR PRR5 TRAPPC14
